# RERFGC1B

Organism: Homo sapiens
Source: Harmonizome dataset DepMap CRISPR Gene Dependency
Set type: cell line
Association: gene-cell line associations by sensitivity of cell line to gene knockdown
Measurement: relative cell proliferation

cell line derived from stomach (Cancer Cell Line Encyclopedia)

Genes (1687):
ENKUR, ZDHHC6, TECTB, GTSF1L, REEP3, IFT52, ZHX3, C10orf67, KIAA1217, THNSL1, ATF2, ADA, ACSL5, PLEKHA1, VTI1A, WFDC12, LHPP, KRTAP5-2, TGM2, CHST15, MROH2B, GPAM, ZNF814, ATP13A5, CYP3A7,
VSTM2L, OTUD1, CHD6, TMEM26, KCNK18, BPIFB6, GPR50, PI3, RIMS4, FKBP5, FAM151B, SLA2, DOCK11, TTPAL, TSHZ2, TLR10, LRP6, KIR2DL1, MPP7, BPI, GPR26, FLRT3, IFNA16, CCDC85C, NMRK1,
STK4, CCDC169, HCN1, EBLN1, FGD3, OAT, GALNT3, PAN3, WFDC1, NCAN, PARP11, GDAP1L1, SNCAIP, PABPC1L, SAMD13, MPZL3, SCYL3, PRSS12, SYPL1, FAM227B, RHOBTB1, LYSMD3, SLC18A2, CABCOCO1, WDR11,
GHRH, TACC2, PABPC5, SGK2, RBL1, RHOXF1, RTKN2, ZNF184, ARID5B, KCNA2, CD163, MOB1A, ASCL2, KHDRBS2, VAX1, SRGAP1, ASPDH, IFNW1, EMX2, GRID1, RAB3C, R3HDML, MFAP3L, SLC32A1, CD2,
SLC35G2, ATOSA, CERS1, CSN1S1, NNAT, DECR1, IFNG, WFDC5, NMI, STXBP5L, NR1H3, C6orf52, ARHGAP21, ECM2, SMOC1, KCNC3, RALGAPB, CA2, ABCB4, PRMT3, FBXO46, IL26, GFRA2, FAM151A, EEA1,
ASTL, ALOX5, CBLB, ZDHHC5, L3MBTL1, MX1, C4orf17, SCLT1, TSPAN2, HEXA, ZNF808, MACROD2, CCDC175, TMEM161A, CXCL9, SANBR, IL15, TM6SF2, CD69, MSTN, SPP2, XPNPEP2, ADH4, CILP2, PRTFDC1,
CFL2, ZC2HC1C, RFXANK, CLEC4D, SAMD3, KDM5B, NPY, SLC25A46, DIAPH2, AGL, HRC, LDHB, RPGRIP1L, COX4I2, FAM47B, KIR3DL3, TRAF3IP3, MLXIPL, PCDHA5, GPX5, BPIFA3, MTAP, TIGD7, TBC1D1, PGGHG,
TBC1D10A, LMO4, ADAMDEC1, ABCB1, KIR2DL3, SERPINB13, ZNF92, CHRNA5, HSD3B2, PTPRT, AKNA, CNGB3, OTOA, PDE2A, CASK, OPCML, CFAP161, C19orf18, KCNK15, ADGRV1, TOX2, PPP1R16B, FOLR1, CD96, COL21A1,
LTK, ZNF32, FBXO15, MN1, CHI3L2, DEFB119, SEC14L2, CYP26C1, RTL4, IAPP, GABRA4, KISS1R, NR1D2, SLCO1B3, TAS2R50, PBX4, CD14, THRB, BTG3, BAG3, OLFM3, R3HDM2, MYO3A, TNIK, GAL3ST3,
MORF4L2, ZNF101, DCTPP1, DSG4, CHRNA9, TAS2R8, TMEM47, MYBPC2, IGF2, TRIM34, SLC24A3, RASSF6, RAB5IF, CMSS1, LRRC4B, CASP7, ZNF28, TPRX1, GPR21, RBP3, HHLA2, SEMG2, PRSS53, ABLIM1, FAM184A,
ALDH9A1, SYT6, ZNF175, RAPGEF5, LPIN3, LZIC, APBA1, MAEL, ANKRD46, ZIM3, MCUR1, ARL14, CATSPER3, NHSL1, AMHR2, CLINT1, KCNG2, QDPR, PCDHA8, CD1A, ADGRB3, NECAP1, NTN1, CACNA1F, CLEC1B,
MTCL1, PHYHIPL, BOD1L1, FST, VWA2, PKP4, TIPE1, GDI1, OSER1, LRRC8C, ZNF33A, ZSCAN20, PDE11A, PTGFRN, ITIH6, LAMA2, STKLD1, GDF2, COL28A1, SLC9C2, TSSK2, SPATA16, HLA-DPB1, S100PBP, MEF2B,
GPR75, ERV3-1, NT5C1B, HMCN1, UBL3, FGFR2, DENND5A, APC2, SNX17, ITGB2, ZNF534, HLA-DQB1, CAPN7, MEP1B, VWC2L, FAM184B, SCRN1, JOSD2, BANK1, SEL1L2, BTBD3, RBM11, TJP2, KRTAP15-1, KCNS1,
FMNL3, STX17, MRPL30, RCN3, CIB2, SOCS1, MMADHC, NIBAN1, DCAF4L2, EPB41L1, OGFRL1, ERP29, NECTIN4, NEIL3, SLC8B1, STPG1, MAN2A1, CYP19A1, UNC5C, LONP2, MTCL2, GP5, REXO1, SLC39A3, RANBP9,
FER, LMOD1, LY75, GDF1, CAPN13, PHF20, CYBB, APOO, IL12RB1, NANOS1, CNNM4, PDE6D, LRRC36, ADAMTS3, AFF4, ROS1, TGFB2, SACK1C, MUC15, EPB41L4A, ZFP28, UGT2B7, FTL, SLC25A31, MGMT,
SCAND1, ANKRD45, ADAMTS17, SENP1, CRACDL, ANKEF1, MINPP1, SLC26A4, ZNF766, ALOX12, TMEM243, LBP, ZNF432, CNBD2, BAMBI, ITGA8, EML5, TAFA3, PRDM12, FZD8, PDE9A, ZNF660, ELK1, SGSM1, PLPPR4,
GPR3, MGARP, FAM13C, SORL1, APOBEC3H, STK31, TRAF3, GPR173, SIX6, RNF133, ANKRD28, IQSEC2, FSHR, ZNF331, RBM24, SRCIN1, ADAMTSL3, PIK3CG, NAALAD2, MKRN3, STPG2, PTPRB, CLN5, INPP4A, ANKRD30B,
TMEM207, SRC, ARL6, LGI3, TBC1D2B, C2orf80, PMFBP1, PRG4, MINDY3, SLC16A4, TMEM132E, PPIC, IFI6, PANX2, HOXB1, PLCZ1, NUTM2G, SERTM1, NTRK1, ZNF823, ZNF280D, ITPR2, ZNF485, AGMO, SHPRH,
EEF1AKMT1, PREP, C6orf163, HOXB5, RND1, ISLR2, SMURF1, KIT, B4GALNT2, SRGN, CLGN, KLHL22, ZNF326, AMPD1, PANX1, F9, CMTM3, EPS8L3, THUMPD2, RAB41, HTR2C, C12orf43, TBC1D8, SERINC3, CLRN1,
SERPINB4, HAPLN4, SLC10A6, RTL8B, RRBP1, ZNF234, DAPK3, LBX2, IL10RB, ITPKB, GALR3, ST7, MAP7D3, DRP2, ADM5, ZC3H7B, TIGD3, GAL3ST1, RYR3, SCN4A, ZBTB37, PREPL, MOCS2, CLDN14, PSG1,
MANBAL, OSTF1, HSPG2, FUT4, C8A, ADIG, PLA2G2E, BTBD8, ABCA6, DKK3, CREBZF, CABP5, DEFB1, TRMT10B, KCNT1, RAPGEF1, SHCBP1L, PLK5, FBXL19, BPIFA1, AGBL1, ZNF440, CLSTN3, RSU1, PRDM2,
ZNF471, GKAP1, CSMD3, EPHB6, SLC9C1, CEACAM6, DEPP1, RNF111, GDF10, BARX1, ATG16L1, CKAP2, KRTAP5-5, DIAPH3, ANO8, ABCC11, DDX17, RBM20, SLCO3A1, RASEF, SMCO2, RIPK3, FKBP15, CYP4F12, MYOM2,
RNF212B, MADD, CCNE1, ACP2, ANKRD34B, YTHDC2, C1orf162, KLHL6, STYK1, MGST3, CFAP107, KCNN2, MGST2, PTPN12, IFI44L, UHRF2, METTL27, SPATA7, XPA, FRMPD4, PIGN, VWA5A, ADGRL1, ZNF337, IGSF3,
TMEM121, ATOSB, CFHR2, SCN1A, DNAJC5B, KIF6, TSGA10, IYD, CD209, DENND2D, MYOCD, GAS2L1, C5AR2, DNAJC18, NRTN, TSPAN13, TMPRSS11E, EMILIN3, SCNN1B, OSBPL6, CACNA2D2, MYO1G, OLIG1, SMIM9, CFHR3,
GRB7, GBP1, MTM1, HAT1, HEATR5B, NANOS2, SAMTOR, CCNYL1, THEMIS, OPTC, ABHD10, NLGN3, APPL1, MBIP, PNRC1, ELN, DCAF12L1, MC2R, BGLAP, TSSK6, GRM6, RHO, ZNF483, DNAI7, ARMC12,
CYLC2, LAMC1, NEIL1, LRCH2, ATP2C2, ELAPOR1, ZNF37A, TAS2R46, SULT1B1, NCKAP5L, KDM3B, MICAL1, ZNF474, PNMA8B, SEMA6D, IL6ST, DTX1, CYTIP, BZW2, TBC1D10B, CYP2C9, ZFYVE21, CFAP100, PPM1K, SPINK6,
CNR1, ABCC8, PPP6R1, AZGP1, ZNF747, CPB1, TEX2, DOP1A, SLC30A7, GLP2R, SLC25A35, TFR2, HACD1, KRTAP27-1, TOMM34, DGCR6, KDELR2, SYCP2L, NAP1L3, DCAF8, SUGP2, USF3, OXNAD1, MYL9, TNS3,
NECAB3, TSPAN31, OBSCN, MCF2L, METTL24, ZNF292, HS3ST6, C1QL4, CNGA2, ANKFN1, MYLK, PPP3CC, SMARCAD1, COL16A1, GABRE, PTPRZ1, FOSB, CYFIP1, ZNF318, BSPH1, KCNE3, GPR15, LPCAT3, TRIM62, LGI1,
ASF1A, CDK20, LMTK2, POTED, ARHGEF15, EVI5, PRKCA, BOC, RUNDC3B, ERAP2, LYRM1, NHSL3, ZNF2, TTC39B, ACVR1, FBXW5, CTNND2, TXLNB, ZNF12, SLC38A7, CLEC12B, SLC35A4, INHBB, KIF21A, WNT2B,
UBAP2, PPBP, TBX1, HS3ST1, PON1, SCAF11, ZNF786, IGSF1, C4orf33, SMIM21, CRISP1, USP31, PALD1, FAM53B, ATXN2, ARHGAP24, HIGD1C, SLC25A21, HSD3B7, KCND3, PSEN2, GRIA3, BAZ1A, PLCB1, GMPR,
SLFN5, TEKT3, LRRTM2, C4orf51, EPS8, LAMB2, LBX1, PAGE4, NCOA6, C18orf63, TNFSF4, CPXCR1, BPIFA2, ZNF614, PACRG, SLC35F1, ASB6, PDHA2, LIFR, LRRK2, KBTBD13, CD58, KLHL35, ZDHHC8, GP2,
CLHC1, CD164, CSGALNACT1, APEH, ACSS2, STARD13, PSMB9, GALK2, PPP1R3F, ELMO3, MUC6, SLC6A17, ACTR1B, ZNF575, RIMBP2, HDGFL2, CMYA5, NES, STRN4, ZNF264, MYBPHL, SPTBN2, TAF3, TG, USP40,
CSRP1, FAM114A1, YJEFN3, MGA, RNASE9, CADM4, LRRC63, USP27X, RP2, KBTBD2, APOBEC1, PZP, MTA3, RASSF4, TMPRSS4, MFAP4, PDZD4, EIF2AK1, TSKS, SGMS1, HSD17B6, LLGL1, KLHL8, ZNF44, ARNT2,
ABL2, HOPX, CIART, OTUB2, C1orf56, RASA1, CSNK1G2, TNNI2, PIP5K1C, HSPH1, BMP1, TRIM22, FAM13B, CALHM6, DISP2, GYS2, TRIM13, ATP13A1, RDH16, KIF22, KNG1, CAPS2, GRK2, DDX53, EGR2,
HOXA6, NCF2, PLPP4, ZNF563, CD151, RNF19B, IL1RAPL1, RCAN2, RGS10, ANKRD23, SLC25A23, KLLN, NKX6-1, LY86, PLOD3, FMO4, DOC2A, TET3, PRSS38, ZNF671, NDNF, CRLF3, MORC3, KITLG, SORCS2,
USP20, AP1S1, CHST13, FRMPD2, BIRC2, CDKN2D, CSMD1, MAPK11, NELL2, ATP7B, HMGXB3, EXTL2, CHI3L1, TGIF2, ZNF623, INPPL1, STK3, CSK, INSRR, SLC71A1, ARHGEF17, COL4A6, PDZRN3, MRGPRG, PLEC,
OVGP1, SYT10, TCAIM, ZNF652, RBAK, CRACD, B4GALNT4, NUDT15, BHLHE22, APOBEC3D, IL21R, MGLL, CEACAM4, TNP1, SPPL2C, HSD17B14, PLEKHB1, GPANK1, MFAP5, NUCB1, PPP1R1C, CCDC177, TSPEAR, ZCCHC10, DPP10,
THSD7A, ZNF114, TRIM14, WWC2, AGTRAP, TC2N, ZNF195, VAMP7, TOPAZ1, TUBAL3, HHAT, PRSS16, RAB2A, PHKB, CFAP69, PAPPA, ARAP1, ABTB1, ZSWIM4, CERK, ASPHD2, RBM18, OTUD3, MYO5C, XDH,
HENMT1, ANKRD31, ADGRL2, ARL5C, ZNF689, GLG1, LARGE1, KRT13, RBM46, RNASEL, ORMDL1, PLEKHG4, METTL22, TRAPPC9, TMEM185B, BCAR1, AAR2, ENDOD1, NPVF, DCP2, MORC2, EFNA1, PPEF1, PAIP2, HACE1,
EVC2, FSTL4, MCIDAS, CAGE1, LIMCH1, MECP2, NTHL1, FPR3, LY6G5B, AP1G1, LIPC, PRRG1, ADHFE1, SOCS5, PRRC2B, CSTPP1, SYNC, KIF17, H1-7, SH2B3, ADAM15, ABCA4, TST, CCDC93, YOD1,
ZNF341, MAS1, KCNIP3, NCMAP, PDZD8, MAOB, TIE1, ZBTB7C, IQCK, KCNT2, MED12L, KLK3, RFX6, AGPAT1, CCIN, CDK14, CST5, MYO15A, NPTX2, MAP4K4, SUN3, LIPE, ITGB1, LMNB1, MAS1L,
SMARCC2, FNBP1L, HLA-DRA, YBX2, ZNF711, ATAD5, GPRASP1, RFESD, ZNF841, SEMA4F, CA12, C1orf105, HIGD1B, FAM221B, TRIR, ZBTB5, ABCC5, TEX13B, P2RY2, ERO1B, UBR2, ADAM28, OAS1, FLNA, RAB1A,
POGZ, HS3ST5, ZBTB33, MORC4, CFAP57, ANKIB1, IRF7, CCDC102B, SLC18A3, CD86, RHOC, L3MBTL3, MMP28, CTSW, DHRS7, HOXA9, HAX1, IL37, HSD17B11, ECT2L, KCNJ9, IL1B, ZNF26, TMEM184C, SSC5D,
PLP1, MYL7, IZUMO1, TMEM273, MRO, DDHD1, GPR146, TMPRSS3, OOEP, XYLB, USP1, SMIM10, APOA4, TMEM143, H4C2, MTERF2, GON4L, TAS2R30, ANTKMT, KLHL20, LRRC26, CERT1, KCTD14, PELI2, TCTN2,
MIXL1, NDUFS4, EIF4EBP2, CCKBR, EPHX2, BCKDHA, SNX2, IRAK4, RGL4, CFAP44, GALNT17, RBM33, SH3TC2, ZNF48, FAM170B, FCAR, CST9, SPECC1L, NCOA7, SLAMF8, RANBP17, PRKCD, MAST2, CNGA3, AMMECR1L,
INSYN1, AP4S1, SLC41A1, YBX3, CWH43, ZMYM2, CFAP206, RGL2, CTSB, RGS6, TRH, CREB3L3, COL5A2, MBLAC1, ELMOD3, SLC6A8, CYP17A1, SHCBP1, CHD9, PCM1, CCK, ALDH3A1, SAMHD1, TAF1L, COMP,
GGCX, FBXO11, CLPB, RAP1GAP2, UBE2K, STATH, GAREM1, COLGALT2, SLC16A7, SHTN1, FSTL1, MATN3, CCL26, LRIG3, SESTD1, PRSS36, DDI1, NANP, ANK2, SH3PXD2B, WSCD2, GPATCH2, SLCO1B1, CD160, PTPRM,
ARG2, GRIK1, NDFIP1, FAP, ZNF480, QNG1, SLC35A5, ACSS3, PCDHGA5, MEGF10, ARL2BP, RNPEP, VPREB1, CACNG5, WNT3, CDKN2C, RET, RSAD2, POMC, GLRX, GBA1, STARD10, GAD1, TRAT1, TLE2,
ZCCHC14, TMEM135, GIPC2, CPNE5, ASCL3, CHRNB3, PCP4, ARHGEF33, LRRC71, SLC37A2, KCNA7, NFATC2IP, TAF4B, GPR18, VDR, TTC19, CYB561D1, ZNRD2, MYO7A, CCPG1, MRGPRD, NCK2, APOM, GLRB, ACP4,
TRIM5, EPDR1, ARHGAP35, SLC35D2, HLA-DPA1, SCARF1, AMOTL1, NBR1, TMIGD3, CCDC6, EDN1, DGCR2, ITGA3, UBXN2A, MAN2B1, SCPEP1, CEBPG, CLDND2, PARD6A, MYO7B, SYNE1, AMPD2, CALB1, C6, CA10,
AMIGO1, CTXN2, KLK5, BHLHA15, ALPP, PATE4, CHMP1B, PHF24, GSTM3, KIF1A, GRM3, EFEMP2, ACAD10, GRHL2, GRXCR1, ACTL9, ALKBH4, ST6GALNAC1, ADAMTS19, PGCKA1, CDK16, MESD, ARFIP1, SPATA18, KANSL1L,
CYP4A11, PPIB, ARPC1B, SCGB2A1, GABRP, TNXB, SNCG, ZNF444, SLC2A11, TBC1D26, LILRA2, WNT6, RBBP9, KCNU1, RALB, PSRC1, EYS, SGK3, PLIN5, TPGS2, IGF1R, CACNG6, ARID3B, PDE6A, WNT11,
CPNE8, ARHGAP44, PTGS2, IDH3B, BTN3A3, ETFB, EDC4, ALDH1A1, NOSIP, PPP1R13L, C12orf57, DUOX1, SPATS2, MOSPD1, SNX11, SPPL2A, APOL1, HOXD10, SIKE1, PTPRK, DCAF8L2, C3AR1, KLF2, ANXA13, MAP3K3,
TULP4, TMEM270, IGDCC3, GABRQ, CAPZA3, MICU3, BLOC1S6, FHIP1B, TNFAIP6, LOXL3, FUBP3, HFE, TRIM59, UEVLD, TRIM72, TANC1, A2M, KCNG4, SLC12A9, HNRNPLL, POU2F2, HSD3B1, SRI, GPR63, RNF123,
ZNF800, CARD9, BMPR1A, CD53, EYA1, MPP2, NPHP3, SLFN11, SLC36A1, FAM9A, GJA8, GNA11, ACOT7, UGT1A4, DDX60L, NOD2, TRIM33, TRAF3IP2, TPTE2, CDADC1, PRELP, DEF6, USB1, TATDN1, GPR150,
RAB27A, ZNF208, PCED1B, CIPC, CDC42SE2, GTF2IRD1, CSNK1G3, MX2, DENND4B, JPH3, NFIL3, BEST4, SLC25A47, LNP1, TGM1, MMP14, HEATR4, CADM2, MUC22, SP100, CAMKK1, CLU, OMD, CD80, CEMIP,
RPH3A, SACK1B, SYT9, MAP6D1, ZFYVE1, TNRC6B, ITGA2, MYO1H, IFIT3, NCOA2, NPC1L1, NCKIPSD, FCGRT, ATP10A, LYPD6B, SMYD4, PPP1R37, G6PC2, HADH, SCN2A, ATP12A, CHST5, IL17D, DCAF11, MMAB,
DAB2, CRISPLD2, COLEC10, TMEM220, MTMR14, NEURL4, SDR9C7, MEP1A, COL4A4, ADO, FGF7, PTCHD1, CLMN, DHX34, KCND1, WDFY2, ADGRG3, FAM169A, GRM2, CPXM2, GBA2, COL22A1, DUSP23, SAMD9, TRDN,
DPP4, OTOG, ENTPD4, ZNRF1, C1QTNF7, H2AP, P2RX4, ZNF879, IFT172, KIF21B, NRN1, AMY2A, CD320, ZNF740, SOX30, CLDND1, SAP130, ICOS, LUC7L, PSG8, STRIP1, PRKACG, NICN1, FEZF1, C10orf71,
LDHAL6A, WDR47, ARPC2, C3, ZNF704, RECK, ANKRD9, REN, NUAK1, ANP32E, PPP1R12C, SNTA1, OLFM1, ACVR2B, LNX2, CABP1, RABL3, DYNC2LI1, SLC25A41, KCTD8, TAF11, P2RX7, CCDC88C, ANKMY2, SLC14A2,
RAB33B, HUS1B, LRP1, NEFH, ZFP36L2, SCAF4, PDE5A, SMO, NUDT16L1, AGA, GFOD1, CASKIN1, KIF3C, SGMS2, PURG, LUM, AKAP14, MINDY1, SKAP1, DNM3, SH2D7, CDKL4, CTSE, MRAS, SLC2A4,
YAP1, ACER3, TSNARE1, SMCR8, ATP5PF, GSTA5, TMEM11, TSN, OSR2, SNX4, SLC35D4, FCER1G, SYNDIG1, KCNK16, SH3D19, ENOSF1, CDX4, H1-2, MTCP1, AMIGO3, IHO1, CCDC7, KIAA0408, FREM2, TSNAXIP1,
TCF7L1, RANBP10, STOML1, TCN1, LMNA, PPM1A, RRH, EIF5B, DHRS7B, NAV1, DCAF16, IGLON5, ANKS1A, PHIP, KCNN3, ZNF582, PDSS1, SPTBN5, CCDC172, TRIM45, HAPLN2, PKNOX1, CFAP418, CRELD1, THBS3,
CD84, DRD1, CSPP1, CASD1, ST8SIA3, KPNA6, C7, CAMSAP3, OTUD5, IL1RAP, TMEM255A, LAMP3, EPHA3, MRPL40, SGPP1, IKZF2, PCDH17, TMEM100, MYRF, SHROOM1, ADRA2B, CRB2, ZBTB20, HACL1, PCP2,
TAAR8, HMG20A, SGTB, ABCD3, B3GAT1, DNAAF11, SHROOM3, UROC1, TMED3, DTD1, CBX5, NEMP1, CIITA, CELSR2, CCL13, SKIL, SEMG1, DOK1, AASDH, CST3, SSX3, OC90, TAL1, ZNF641, COL14A1,
SLC24A5, PCSK5, CEP57, TBXA2R, GNAI3, NDP, RGS13, ALKAL2, MS4A14, KIF1B, PROM2, DDN, PNPLA6, ATP8B4, TTBK2, NR2C2, SP2, BBS12, ZNF438, FGF21, BLTP1, SYT16, TLCD4, GPSM2, SEPTIN4,
BEND3, B3GALT1, COL27A1, GPR156, ARID5A, SPTLC3, REC114, ADCK1, DCAF17, IFIT1, DDX4, CTTNBP2NL, JAG1, DHCR7, SLC7A8, CISH, NT5C, CLDN8, GPAT3, PHF1, BAG5, ZNF449, ANKHD1, NHLH2, CCDC8,
ABCD1, LRRC20, MLC1, KLHL24, SUMF1, HBP1, PRMT8, H4C7, SLC25A20, FUCA2, SNX9, SEMA3F

Link: https://depmap.org/portal/cell_line/ACH-000144
